Organism: Rattus norvegicus
Source: Gene Ontology annotations
Aspect: biological process
Evidence codes: IEA electronic annotation; IMP mutant phenotype; ISO sequence orthology; ISS sequence or structural similarity

Genes annotated directly (9):
- Atp2b4 (ATPase plasma membrane Ca2+ transporting 4): involved in, ISS; IEA; ISO
- Bdkrb2 (bradykinin receptor B2): involved in, ISO
- Htr2a (5-hydroxytryptamine receptor 2A): involved in, IMP PMID:23274492
- Htr7 (5-hydroxytryptamine receptor 7): involved in, IMP PMID:20969855
- P2rx2 (purinergic receptor P2X 2): acts upstream of or within, ISO
- P2rx3 (purinergic receptor P2X 3): acts upstream of or within, ISO
- Pla2g6 (phospholipase A2 group VI): involved in, IMP PMID:12750876
- Trpa1 (transient receptor potential cation channel, subfamily A, member 1): involved in, IMP PMID:21367919
- Trpv1 (transient receptor potential cation channel, subfamily V, member 1): acts upstream of or within, ISO

Further genes annotated to more specific terms (4):
- Cacna1c (calcium voltage-gated channel subunit alpha1 C)
- Kcnma1 (potassium calcium-activated channel subfamily M alpha 1)
- Tacr1 (tachykinin receptor 1)
- Ptger3 (prostaglandin E receptor 3)

GO term: urinary bladder smooth muscle contraction
A process in which force is generated within smooth muscle tissue, resulting in a change in muscle geometry. This process occurs in the urinary bladder. Force generation involves a chemo-mechanical energy conversion step that is carried out by the actin/myosin complex activity, which generates force through ATP hydrolysis. The urinary bladder is a musculomembranous sac along the urinary tract.
Identifier: GO:0014832
Parent terms: is a urinary tract smooth muscle contraction
Child terms with annotated genes: smooth muscle contraction involved in micturition (5)
